Urologic Neoplasms
Homo sapiens, Comparative Toxicogenomics Database

Identifier: MESH:D014571

Marker or mechanism genes (8):
- ATR (ATR checkpoint kinase): PMID 23618899
- CCND1 (cyclin D1): PMID 21040761
- FHIT (fragile histidine triad diadenosine triphosphatase): PMID 23618899
- OGG1 (8-oxoguanine DNA glycosylase): PMID 26359225
- SULT1A1 (sulfotransferase family 1A member 1): PMID 18006944
- TP53 (tumor protein p53): PMID 22071594
- VEGFA (vascular endothelial growth factor A): PMID 23009795
- WWOX (WW domain containing oxidoreductase): PMID 23618899
